Organism: Homo sapiens
Source: Enrichr library PFOCR Pathways 2023
Set type: genes read from a pathway figure of a published paper
Resource: https://pfocr.wikipathways.org/

Genes (13):
CHAD, VWF, ILK, CD36, VASP, BRAF, DMP1, CD47, DSP, FYN, CD44, JUN, PTEN

Gene set: PMC7760708 F6
Study: PMC7760708
